microRNA set: podosome (GO:0002102)
Species: Rattus norvegicus
Database: miEAA, GO Annotations indirect mature

microRNAs (2):
- rno-miR-350
- rno-miR-450a-5p
